Organism: Sus scrofa
Source: Gene Ontology annotations
Aspect: molecular function
Evidence codes: IEA electronic annotation; ISS sequence or structural similarity

Genes annotated directly (1):
- UCP2 (uncoupling protein 2): enables, IEA; ISS

Genes annotated directly: enables, IEA (8):
- SLC26A4 (solute carrier family 26 member 4)
- SLC26A5 (solute carrier family 26 member 5)
- SLC26A11 (solute carrier family 26 member 11)
- SLC13A1 (solute carrier family 13 member 1)
- SLC26A6 (solute carrier family 26 member 6)
- SLC26A3 (solute carrier family 26 member 3)
- SLC26A1 (solute carrier family 26 member 1)
- SLC26A2 (solute carrier family 26 member 2)

Further genes annotated to more specific terms (1):
SLC26A8

GO term: secondary active sulfate transmembrane transporter activity
Enables the secondary active transfer of sulfate from one side of a membrane to the other. Secondary active transport is the transfer of a solute across a membrane, up its concentration gradient. The transporter binds the solute and undergoes a series of conformational changes. Transport works equally well in either direction and is driven by a chemiosmotic source of energy. Secondary active transporters include symporters and antiporters.
Identifier: GO:0008271
Synonyms: secondary active sulphate transmembrane transporter activity; sulphate porter activity
Parent terms: is a sulfate transmembrane transporter activity; is a secondary active transmembrane transporter activity
Child terms with annotated genes: sodium:sulfate symporter activity (1); sulfate:bicarbonate antiporter activity (1); sulfate:chloride antiporter activity (1)
